Relations of Homo sapiens SIN3B in curated interaction databases, through Pathway Commons

SIN3B interacts with ACTN4 (IntAct/BioGRID) [PMID 26496610]; ADAR (BioGRID) [PMID 32433965]; ADARB1 (BioGRID) [PMID 32433965]; AKAP12 (IntAct/BioGRID) [PMID 26496610]; AR (IntAct/BioGRID) [PMID 16469706, 33640491]; ARID4A (BioGRID) [PMID 11283269, 33961781]; ARID4B (BioGRID) [PMID 24981860, 33961781]; ASH2L (HPRD) [PMID 12670868]; AURKA (BioGRID) [PMID 28218735]; BBX (BioGRID) [PMID 33961781]; BCL11A (BioGRID) [PMID 24981860]; BPTF (BioGRID) [PMID 24981860]; BRD8 (BioGRID) [PMID 24981860]; BRMS1 (BioGRID) [PMID 14581478]; BRMS1L (BioGRID) [PMID 24981860]; C17orf49 (BioGRID) [PMID 24981860]; CBFA2T3 (BioGRID) [PMID 18586123]; CCNF (BioGRID) [PMID 33729478]; CDK2AP1 (BioGRID) [PMID 24981860]; CHD3 (BioGRID) [PMID 24981860]; CHD5 (BioGRID) [PMID 24981860]; CIC (BioGRID) [PMID 29844126]; CIITA (BioGRID) [PMID 17991736]; COL1A2 (IntAct) [PMID 16464847]; COPS2 (BioGRID) [PMID 15173382].
SIN3B interacts with CTSL (BioGRID) [PMID 34709727]; DAXX (BioGRID) [PMID 33961781]; ELF2 (IntAct/BioGRID) [PMID 35140242]; EMSY (IntAct/BioGRID) [PMID 24981860, 26496610, 26841866, 33961781]; ESR1 (IntAct/BioGRID) [PMID 16469706, 31527615]; ESR2 (BioGRID) [PMID 29509190]; FHL2 (BioGRID) [PMID 33961781]; FOXK2 (IntAct/BioGRID) [PMID 25609649]; GATAD1 (IntAct/BioGRID) [PMID 20850016, 24981860, 26496610, 26841866, 33961781]; GATAD2A (BioGRID) [PMID 24981860]; GATAD2B (BioGRID) [PMID 24981860]; GOLGA2 (IntAct/BioGRID) [PMID 29568061]; GUSBP5 (BioGRID) [PMID 33961781]; H3-4 (BioGRID) [PMID 20850016]; H3C1 (BioGRID) [PMID 36089195]; H3C10 (BioGRID) [PMID 36089195]; H3C11 (BioGRID) [PMID 36089195]; H3C12 (BioGRID) [PMID 36089195]; H3C2 (BioGRID) [PMID 36089195]; H3C3 (BioGRID) [PMID 36089195]; H3C4 (BioGRID) [PMID 36089195]; H3C6 (BioGRID) [PMID 36089195]; H3C7 (BioGRID) [PMID 36089195]; H3C8 (BioGRID) [PMID 36089195]; H4C1 (BioGRID) [PMID 30804502].
SIN3B interacts with H4C11 (BioGRID) [PMID 30804502]; H4C12 (BioGRID) [PMID 30804502]; H4C13 (BioGRID) [PMID 30804502]; H4C14 (BioGRID) [PMID 30804502]; H4C15 (BioGRID) [PMID 30804502]; H4C16 (BioGRID) [PMID 30804502]; H4C2 (BioGRID) [PMID 30804502]; H4C3 (BioGRID) [PMID 30804502]; H4C4 (BioGRID) [PMID 30804502]; H4C5 (BioGRID) [PMID 30804502]; H4C6 (BioGRID) [PMID 30804502]; H4C8 (BioGRID) [PMID 30804502]; H4C9 (BioGRID) [PMID 30804502]; HCFC1 (IntAct/BioGRID/HPRD) [PMID 12670868]; HDAC1 (IntAct/BioGRID/HPRD) [PMID 10357820, 10444591, 11102443, 11909966, 11959842, 12670868 and 10 more]; HDAC2 (IntAct/BioGRID/HPRD) [PMID 12670868, 15935060, 16464847, 21258344, 24981860, 26949739]; HDAC9 (BioGRID/HPRD) [PMID 12590135]; HEXIM1 (HPRD) [PMID 12670868]; HMGXB4 (BioGRID) [PMID 24981860]; HSP90AA1 (HPRD) [PMID 12670868]; HSPA1A (BioGRID/HPRD) [PMID 12670868, 32687490]; HSPA1B (BioGRID/HPRD) [PMID 12670868, 32687490]; HSPA7 (BioGRID) [PMID 32687490]; HSPA8 (BioGRID/HPRD) [PMID 12670868, 32687490]; IKZF1 (BioGRID/HPRD) [PMID 10357820, 12015313].
SIN3B interacts with IKZF2 (BioGRID) [PMID 12015313]; IKZF3 (BioGRID/HPRD) [PMID 10357820, 12015313]; IKZF4 (BioGRID/HPRD) [PMID 12015313]; ING1 (BioGRID) [PMID 33961781]; ING2 (IntAct/BioGRID) [PMID 28514442, 33961781]; KDM1A (BioGRID) [PMID 34709266]; KDM5A (IntAct/BioGRID) [PMID 17573780, 24981860, 26496610, 33961781]; KLF16 (BioGRID) [PMID 22203677]; KLF9 (IntAct/BioGRID) [PMID 35140242]; LIN28A (IntAct) [PMID 34816099]; LIN37 (BioGRID) [PMID 24981860]; LIN9 (BioGRID) [PMID 24981860]; LSM4 (IntAct/BioGRID) [PMID 26496610]; MAD1L1 (HPRD) [PMID 11370785]; MBD2 (BioGRID) [PMID 24981860]; MBD3 (BioGRID) [PMID 24981860]; MDC1 (IntAct/BioGRID) [PMID 29656893]; MORF4L1 (IntAct/BioGRID) [PMID 17573780, 19553677, 20332121, 24981860, 26186194, 28514442 and 1 more]; MORF4L2 (BioGRID) [PMID 17573780, 20332121, 24981860]; MRFAP1 (BioGRID) [PMID 24981860]; MRGBP (BioGRID) [PMID 17573780, 24981860]; MTA1 (BioGRID) [PMID 24981860]; MTA2 (BioGRID) [PMID 24981860]; MTA3 (BioGRID) [PMID 24981860]; MXD1 (IntAct/HPRD) [PMID 7889570, 24951594].
SIN3B interacts with MXI1 (BioGRID/HPRD) [PMID 15467743]; MYBL2 (BioGRID) [PMID 24981860]; MYC (IntAct/BioGRID) [PMID 24951594, 30415952]; MYO5C (IntAct/BioGRID) [PMID 26496610]; MYT1 (BioGRID) [PMID 15935060]; NAA40 (BioGRID) [PMID 33916271]; NR1D2 (BioGRID) [PMID 9611234]; NSD2 (BioGRID) [PMID 16197452]; PALB2 (BioGRID) [PMID 24981860]; PBX1 (BioGRID) [PMID 11046157]; PHF12 (IntAct/BioGRID) [PMID 24981860, 26496610, 26841866, 33961781]; PHF21A (BioGRID) [PMID 34709266]; PHF23 (IntAct/BioGRID) [PMID 28514442, 33961781]; PHLPP1 (BioGRID) [PMID 33397691]; PNPLA8 (IntAct/BioGRID) [PMID 26496610]; PPP1CC (IntAct/BioGRID) [PMID 21382349, 30344098]; PRKD2 (BioGRID) [PMID 30652415]; PWWP2A (BioGRID) [PMID 24981860]; RBBP4 (IntAct/BioGRID/HPRD) [PMID 12670868, 24981860, 27705803, 33961781]; RBBP7 (IntAct/BioGRID/HPRD) [PMID 12670868, 24981860, 26186194, 26496610, 27705803, 28514442 and 1 more]; RCOR1 (BioGRID) [PMID 34709266]; REST (BioGRID/HPRD) [PMID 10570134, 15197246]; RFX5 (IntAct/HPRD) [PMID 16464847]; RNF123 (BioGRID) [PMID 29676528]; RNF151 (BioGRID) [PMID 33961781].
SIN3B interacts with RNF220 (BioGRID) [PMID 20170641]; RNF43 (BioGRID) [PMID 34702444]; RPL22 (BioGRID) [PMID 33961781]; RPN1 (BioGRID) [PMID 32788342]; SAP130 (IntAct/BioGRID) [PMID 24981860, 26496610, 33961781]; SAP25 (BioGRID) [PMID 16449650]; SAP30 (IntAct/BioGRID/HPRD) [PMID 10444591, 12670868, 24981860, 26496610, 33961781]; SCN4A (BioGRID) [PMID 33961781]; SETDB1 (BioGRID/HPRD) [PMID 12398767]; SHPRH (BioGRID) [PMID 24981860]; SIN3A (IntAct/BioGRID/HPRD) [PMID 10357820, 11909966, 12670868, 26496610, 33961781]; SINHCAF (IntAct/BioGRID) [PMID 22865885, 28514442, 33961781]; SMARCA1 (BioGRID) [PMID 24981860]; SMARCA2 (BioGRID) [PMID 14559996]; SMARCA4 (BioGRID) [PMID 14559996]; SMARCB1 (BioGRID) [PMID 14559996]; SMARCE1 (BioGRID) [PMID 14559996]; SMN1 (BioGRID) [PMID 14749338]; SMN2 (BioGRID) [PMID 14749338]; SOX2 (IntAct/BioGRID) [PMID 23667531]; SP7 (IntAct/BioGRID) [PMID 35140242]; STX3 (IntAct/BioGRID) [PMID 26496610]; SUDS3 (IntAct/BioGRID/HPRD) [PMID 11909966, 24981860, 26186194, 28514442, 33961781]; SULF2 (BioGRID) [PMID 33961781]; TASOR2 (BioGRID) [PMID 33961781].
SIN3B interacts with TFAP4 (BioGRID) [PMID 19505873]; TGIF2LX (BioGRID) [PMID 33961781]; TLK2 (IntAct) [PMID 33323470]; TNRC18 (IntAct/BioGRID) [PMID 26496610, 33961781]; TP53 (BioGRID) [PMID 22028823]; TRIM67 (BioGRID) [PMID 36215168]; USP37 (BioGRID) [PMID 26299517]; ZBTB16 (BioGRID/HPRD) [PMID 9627120]; ZBTB4 (BioGRID) [PMID 18451802]; ZMYND8 (BioGRID) [PMID 25593309]; ZNF131 (BioGRID) [PMID 26841866]; ZNF512B (BioGRID) [PMID 24981860].
SIN3B is in a complex with ARID4A (IntAct) [PMID 11238380, 14559996, 14681455, 20142042, 24189169, 33800128]; ARID4B (IntAct) [PMID 11238380, 14559996, 14681455, 20142042, 24189169, 33800128]; ASH2L (CORUM) [PMID 12670868]; BANP (CORUM) [PMID 16166625]; BRMS1 (IntAct/CORUM) [PMID 11238380, 14559996, 14581478, 14681455, 20142042, 24189169 and 1 more]; BRMS1L (IntAct) [PMID 11238380, 14559996, 14681455, 20142042, 24189169, 33800128]; HCFC1 (CORUM) [PMID 12670868]; HDAC1 (IntAct/CORUM) [PMID 11238380, 11731482, 12670868, 14559996, 14581478, 14681455 and 4 more]; HDAC2 (IntAct/CORUM) [PMID 9139820, 11238380, 11731482, 12670868, 14559996, 14581478 and 4 more]; HESX1 (CORUM) [PMID 11731482]; HSP90AA1 (CORUM) [PMID 12670868]; HSPA4 (CORUM) [PMID 12670868]; HSPA5 (CORUM) [PMID 12670868]; HSPA8 (CORUM) [PMID 12670868]; ING1 (IntAct) [PMID 11238380, 14559996, 14681455, 20142042, 24189169, 33800128]; ING2 (IntAct) [PMID 11238380, 14559996, 14681455, 20142042, 24189169, 33800128]; NCOR2 (CORUM) [PMID 9139820, 11731482]; OGT (CORUM) [PMID 12670868]; RBBP4 (IntAct/CORUM) [PMID 11238380, 12670868, 14559996, 14581478, 14681455, 20142042 and 2 more]; RBBP7 (IntAct/CORUM) [PMID 11238380, 12670868, 14559996, 14581478, 14681455, 20142042 and 2 more]; RBL1 (CORUM) [PMID 16166625]; RBL2 (CORUM) [PMID 16166625]; SAP130 (IntAct) [PMID 11238380, 14559996, 14681455, 20142042, 24189169, 33800128]; SAP30 (IntAct/CORUM) [PMID 11238380, 12670868, 14559996, 14581478, 14681455, 20142042 and 2 more]; SAP30L (IntAct) [PMID 11238380, 14559996, 14681455, 20142042, 24189169, 33800128].
SIN3B is in a complex with SETD1A (CORUM) [PMID 12670868]; SIN3A (CORUM) [PMID 9139820, 11731482, 12670868, 14581478, 16166625]; SP1 (CORUM) [PMID 12670868]; SUDS3 (IntAct/CORUM) [PMID 11238380, 12670868, 14559996, 14681455, 20142042, 24189169 and 1 more]; WDR5 (CORUM) [PMID 12670868].